immunological
Homo sapiens, Harmonizome dataset GeneRIF Biological Term Annotations

Set type: biological term
Association: gene-biological term associations from literature-supported statements describing functions of genes
Measurement: association by literature curation

Genes (179):
MYH9, CDC42, KRT7, PRF1, NEWENTRY, KLRD1, PTPN1, NOD2, CD4, KRT18, CXCR4, HLA-DRB1, CD5, CD19, S100A1, TERT, MAPK3, VAV1, JUN, IL2RA, TRD, JAK3, EGF, MICA, IL2,
CD28, HSPA1A, PADI2, IL6, NOS3, DEF6, SYTL1, MBL2, ITGB2, TP63, FAS, TGFBR1, PRKCQ, MAG, SYTL2, MAPK1, FCGR3A, PRL, IL18, NFKB1, KLRK1, CYP2D6, MMP2, CTTN, FYB1,
NCAM1, CD47, IGF1R, ABCB1, UNC119, FLT3LG, BCL10, TNFSF13, HSPB1, IL10, STX7, WAS, TGFB1, TBC1D10A, KRT8, MLH1, HSPA1B, TP53, CD40LG, CD74, FCGR2A, CD9, AFP, MMP9, IKBKG,
ACP1, DPP4, TRPV3, PTH, TRIM21, CD274, IL22RA2, TNFRSF13C, MMP25, LGALS1, ALCAM, HMGB1, CD38, VTI1B, VEGFA, RIGI, IL7, CCR7, CD14, PON1, CD69, EGFR, RAB35, PPARG, CAMK2G,
STING1, SIRPA, KLRB1, HLA-G, EBAG9, FERMT3, ITGAM, SNX27, ERAP1, IL12A, MKI67, SHBG, FBLN1, IL4, RAC2, PEPD, ATM, FLNA, HNRNPA2B1, SCAF11, TNFRSF8, LAMP2, TNFSF13B, HLA-B, CYTIP,
IFNG, IL7R, S100B, NOTCH3, CD276, ITGAL, FOXN1, CR2, BTK, SERPINB5, PAEP, ACP3, CORO1A, TLR4, IL1R1, CCR5, IL17A, ACTA1, TK1, MUC1, CEACAM5, CD1A, IFNB1, CTLA4, ATP5PO,
CD6, CD151, KRT14, B2M, LIG4, AGER, KRT19, CD1E, NRP1, DNASE1, IRF5, FOXO3, PTPN22, CEACAM6, ICAM1, DGKZ, CHRM5, STAT5B, FCGR2B, GNLY, DBNL, SP3, PIK3CA, CD2, MPO,
C3, TNF, CALCA, HSPA4
